Organism: Homo sapiens
Source: Harmonizome dataset Pathway Commons Protein-Protein Interactions
Set type: interacting protein
Association: protein-protein associations from low-throughput or high-throughput protein-protein interaction data
Measurement: association by data aggregation

Genes (323):
SBNO2 MRPL14 FERMT3 TRPM1 CTR9 MCTP2 DIP2B ACTC1 SETX PPP2R3B FOXC2 ERP44 ZC3H18 ZBTB40 SMC6 TNF ZNF106 GPR158 ABCA9 TENM2 DENND6B NCOR2 ZC3H7B PPIP5K2 PKM
OPHN1 CTBP1 AP4B1 DNAH8 HSPB1 PRR11 KIAA0319 DDX47 LCN12 RBM10 NOMO2 ITGAV UBC PLA2G4A ARG1 CKAP4 CEP55 ZNF703 NFIL3 KIF20B MAP3K1 FZR1 PDHA2 TMPRSS11A CDC42EP1
RPS21 CNOT4 CDC26 TNPO1 LIMS1 LGALS1 FOSL2 ATM MYO1D HCFC2 HNRNPC POLR3A CSF1R DDX51 CFL1 CHAF1B SMARCA5 NPR1 SUCLG2 PCBP2 CLSTN1 SOCS1 MCF2L2 BPTF GTF3C4
XKRX ZFHX3 ATP5F1C AGK ARID4B TEX2 MAGI1 SH3RF1 SMYD4 PPA2 PITX2 MTRF1 GFPT1 ETV6 SMTN AGPAT1 SERPINH1 DUSP15 RAB11FIP5 ZZEF1 ETV3 TUBA4A NAIP SDHA MRTFA
EP400 PRRC2A RPS2 SACS HIRA RBM39 MUC5AC TAF2 INSM1 MIDEAS ADNP MAX FANCM ATP5PO CPSF2 YAF2 H2AC4 UQCRFS1 NAV3 JUN SNRPD2 MAP3K7 TDG TNS2 AJAP1
NRDC MAST4 DACT1 KLF10 KCNG3 UBTF MAP7D1 CBFB RUNX2 FLNA SQOR IMMT RIMS2 CNTN5 H2AZ1 CSMD2 RBFOX2 IL16 TXN CYBA MAP1A PTBP1 ABRA LOX DDX24
ACACA GEMIN5 MIB1 POLG RFX7 HOXA10 CALD1 NPC1L1 RAG1 SYNE1 KALRN ITGAL CDV3 ELFN1 SAMD9L MED12L TUFM PRG4 ST6GALNAC6 RUNX1 SNX19 ERBIN MATN4 PSMD2 BAHCC1
SGO2 ZBTB18 UBA1 HOXB5 MAP3K5 GAB3 H1-1 ZNF586 TUBB3 CBL ACACB BRWD1 RAD50 PGD MUC3A MRGBP ARID5B LGALS7B DIRAS2 BRD10 CFAP91 ADAMTS20 OBSCN KIF12 DNAJB12
ATP6V1D SPATA31H1 RPL26L1 AHNAK PIK3R2 MFHAS1 GSK3B RPP30 CAVIN3 DPM1 PALD1 ABCA1 RALGAPA1 OTUD4 H3-3A HK1 EPC1 WDFY3 KARS1 RPRD2 AHNAK2 PHF20 SEC11C MYO18A LBX2
CLEC11A TRRAP LUZP1 EXOSC1 NCOR1 EHHADH GABRR1 SHE PTPN2 FZD10 DYNLRB1 RRP1B TRAP1 FRMPD4 RRM1 SLA2 WIPF1 SUCLG1 IGF2BP2 QPCTL SLC25A10 FAM117B PSMA3 RBFA TNR
RPS27L HADHB RPS16 ZNF354B BICRA TRAK1 FASTKD1 CROCC PLEKHH1 PML FN1 CALCOCO2 C4A MYC ANLN SDF4 PFDN2 TPH1 SIPA1L3 UBA52 TMEM131L PDLIM4 PTPN1 FRMD6 IL1B
TNFRSF18 ALPK3 FAF2 CYP2U1 PADI2 PHF6 NPTX2 DHX58 ARFGAP1 TRABD2A PREX2 LRP1B CDK5RAP2 USP36 TPP1 KMT2A CCM2L SNRPF CACNA1G ZNF541 USP10 ITGB3 KANK2 USP48 AIFM2
TUBB6 MAGEB10 PDS5B MCM4 TBL2 BUB1 SHANK2 ABCB1 PSMC1 NUP98 BCAR1 CEP170 DYNC1LI1 ZNF740 H2BC14 CENPV HSD17B4 PRKAR1B DENND3 XYLT1 POP4 CNOT11 PLOD2

Set: CSF1
colony stimulating factor 1 (macrophage). The protein encoded by this gene is a cytokine that controls the production, differentiation, and function of macrophages. The active form of the protein is found extracellularly as a disulfide-linked homodimer, and is thought to be produced by proteolytic cleavage of membrane-bound precursors. The encoded protein may be involved in development of the placenta. Alternate splicing results in multiple transcript variants. [provided by RefSeq, Sep 2011] (NCBI Entrez Gene Database, 1435)
Link: http://www.ncbi.nlm.nih.gov/gene/1435
